Organism: Homo sapiens
Source: ChEA3 tissue library, urinary
Content: genes co-expressed with the factor in samples of this tissue

Co-expressed genes (300):
AC103564.6, FKRP, MAPK6P4, NOC2LP2, ABHD17AP5, RP11-454K7.2, UPF3AP1, RP11-621H8.2, ETF1P1, RP11-335F8.2, RCC2P7, CYCSP12, POU5F1P2, RP11-863N1.4, CICP26, TMEM105, TUBB8P8, RPL3P11, MYCLP2, ELK2AP, ZNF646P1, FKBP4P7, FEN1P1, YTHDF2P1, RPS2P48,
DUX4L21, AC003002.4, AP002414.1, RP11-60C6.3, ABCD1P3, ELMO2P1, RP11-254A17.1, RP11-12D5.5, RP3-425P12.4, SLX9P3, BCLAF1P2, RP11-778D9.4, BAK1P2, RPSAP4, RP1-152L7.8, RP11-545M17.3, RPSAP2, XRCC6P5, RP3-347M6.2, RPSAP46, CICP17, RP11-566K19.8, CTD-3233P19.7, IMPDH1P4, PIN1P1,
MAP2K1P1, RP11-134K1.2, MRPS16P2, H2AC3P, CICP9, PGAM1P12, EEF1GP5, RPS26P28, LHFPL4, PHB1P18, OR7E33P, NUS1P3, CNN2P12, RP1-232L24.4, GRPEL2P3, RPL5P1, RP11-289I10.2, TUBB8P4, RP11-108F13.2, FMR1, AK4P5, CTD-3148I10.9, CSNK1G2P1, OR7E87P, TUBBP10,
PHB1P3, THRAP3P1, GAPDHP2, PPP1R11P1, RP11-125H8.1, RPS6P22, RP11-548K12.10, CICP13, CHCHD2P11, FEM1AP4, CTD-2571E19.3, RP11-662I13.1, PHB1P11, RPL27AP5, RP11-206P5.2, HNRNPA1P2, RP1-102E24.6, DNM1P46, RP11-627K11.1, CTB-70D19.1, CTD-2375G15.1, GDF1, CTBP2P1, FSCN1P1, PPP6R2P1,
RP4-777G9.1, YAP1P1, RPSAP60, RP11-346J10.3, DMBX1, PBX2P1, FNDC8, RP11-435F17.1, KB-1517D11.2, RP11-578F21.10, RPS2P6, RP11-655B23.1, RP1-169I5.4, CCDC166, BTF3P4, RP11-1094M14.8, POLR3GP2, RP11-149F8.3, GPR179, CTD-3222D19.2, KRT18P9, PPIAP28, RP13-582O9.6, NCR2, PROB1,
RP3-337H4.6, CLK2P1, TUBBP1, RP11-667M19.5, KMT2B, RBM17P1, FOXR1, CTC-523E23.9, ACTBP7, OR7E10P, EEF1A1P8, RP11-439L8.2, RP11-14K2.1, GGN, HNRNPCP6, MNX1, TERF1P4, RP11-528A10.1, TCAF1P1, CICP18, P2RY11, TBPL2, PROP1, TSSK1A, CDC20P1,
PRELID3BP6, PAICSP6, RSPH6A, FOXK1, TBC1D3P2, KCTD15, CA15P1, SLC2A3P1, KIF26A, NF1P5, FEM1AP2, AC003006.7, MLNR, AP001331.1, GALR2, CHTF8P1, AC068831.17, HMGB2P1, LMTK2, PNMA6B, BSN, AHCYP4, RP11-812E19.14, ABHD17AP3, AC005189.6,
RP11-609L3.1, OR2AT1P, RP11-261C10.8, GAPDHP20, NPM1P14, SMIM45, RPS7P1, RP11-476M19.1, RP11-90H3.1, RP11-2C24.5, HNRNPA1P13, TASL, HERC2P10, MAP1S, ZNF687, MS4A4E, PIP5KL1, AC097711.1, AC079250.1, FDPSP2, SOWAHD, FCGR2A, TP53TG5, CTD-2547L16.3, TNRC18P3,
NOXO1, RP11-889L3.1, INSM1, NBPF25P, KRT18P18, KRT18P48, AMDHD1, RP11-561B11.1, FLYWCH1P1, CBX6, RPL3P8, CKS1BP6, IMPDH1P11, SOCS7, GAPDHP73, GJC2, FASTK, ACTBP8, AC012354.8, PRSS54, FUT1, AP000354.2, MBD3, CTB-47B8.5, RP11-483K5.2,
CHERP, HNRNPLP2, RNASE10, CH17-13I23.2, RP11-813P10.2, METTL8P1, EMC3, EIF4A1P1, ICAM4, RPL7P54, MTCO1P55, AC118758.1, PPP1R26P1, PIGCP2, RPL5P28, ADAM29, CTD-2158P22.1, AC008686.1, ZC3H4, RP11-815J4.7, OTP, HRK, CCNL1, KIF4B, FKBP4P6,
RP11-302M6.4, RPSAP40, VDAC1P7, RP5-1118D24.2, NUDT19, RP11-346C16.2, MAPK8IP2, HMGB3P13, RP11-492D6.3, TUBBP2, GTPBP3, AC093698.1, RP4-562J12.1, SLC25A1P3, ACTMAP, CTB-33G10.1, RP11-382N13.6, SLC25A5P7, RPS2P2, RP11-395C17.1, EEF1A1P30, AC091633.2, ZNF536, EEF1A1P2, RP11-567M21.3,
APC2, AC018865.5, LRFN3, OR8S1, EEF1A1P21, AJM1, MAP3K10, AC037459.4, WIZ, RP3-382I10.3, SPHAR, CICP5, NXT1P1, RP11-278L15.6, KMT2D, FAM90A14, ZDHHC20P4, RPL4P5, URB2, HAUS1P3, RP5-1106E3.1, RP11-533K11.1, RP11-498D10.8, LRP3, CH17-184J24.1

Transcription factor: BARHL1 (BarH like homeobox 1)
